# TG(20:1(11Z)/18:0/20:3(5Z,8Z,11Z))

Organism: Homo sapiens
Source: Harmonizome dataset HMDB Metabolites of Enzymes
Set type: metabolite
Association: protein-metabolite associations by manual literature curation
Measurement: association by literature curation

Genes (34):
APOA1, APOA4, APOA5, APOB, APOC3, APOE, CD36, CEL, CES1, CETP, CPT1A, CPT1B, CPT2, DGAT1, DGAT2, LIPA, LIPC, LIPE, LIPF, LIPG, LPL, MGLL, MOGAT1, MOGAT2, MOGAT3,
MTTP, P4HB, PLB1, PNLIP, PNLIPRP1, PNLIPRP2, PNPLA3, PNPLA4, SLC27A1

Link: http://www.hmdb.ca/metabolites/HMDB50358
